Organism: Homo sapiens
Source: ChEA3 tissue library, liver
Content: genes co-expressed with the factor in samples of this tissue

Co-expressed genes (300):
TNK2, ANO8, BICRA, LRCH4, SLC12A9, AMDHD2, ARHGAP4, LMF2, FBRSL1, MAP3K11, ARHGAP33, HDAC10, NPEPL1, AP5Z1, GLI4, TRABD, RFX1, ZNF316, SLC49A3, MBD6, ALDH16A1, FASTK, TECPR1, ZNF219, RP11-514P8.6,
RNPEPL1, CLASRP, ABCB8, MAP1S, PPP1R16A, GAA, TICAM1, LZTR1, ZNF865, ZFTRAF1, FBRS, ZMIZ2, EPN1, SSPOP, FES, C15orf40, GAK, ZFPM1, GGA1, KIFC2, ARAP1, RNF44, MAN2B1, BRAT1, IDUA,
PRKD2, RARA, MROH1, FBXL6, TSC2, ESRRA, CLCN7, MCOLN1, RP11-192H23.4, CIC, TYK2, ZNF335, INPP5E, CEBPB, KMT5C, AP5B1, TMUB1, E4F1, LTBP3, FAM157A, SPI1, CYBA, TMEM175, MAP3K10, CAPN15,
ARRB2, CXXC1, NOXA1, SLC38A9, TUBGCP6, SLC33A2, PLVAP, ATP6V0C, SLC27A3, LTB4R2, ZNF628, LMTK1, FMNL1, TELO2, FRAT1, IRS2, MGAT1, MAU2, ZBTB7B, TEPSIN, MIDN, ATF6B, MMP25, NBEAL2, ZNF76,
MED25, POLM, RP11-299H22.3, KLF2, ELL, RAB11B, CRACR2B, FAAP100, SLC16A8, PRRT4, BORCS8, APOBR, MMP9, IGHV3-76, DNAJC4, GMIP, CC2D1A, ZNF517, GRAMD1A, LLNLF-173C4.2, DERL3, UNC5A, FBXL14, IGHG2, DHX34,
MLNR, TNFRSF25, CRIP2, SH2B1, ELANE, LRRC14, PPP1R12C, BRF1, HIP1R, CRTC1, EGLN2, TMEM259, ATP13A1, SAP25, AZU1, FCSK, SCAF1, SF3A2, DEFA1B, CEBPE, USF2, CORO1B, AJM1, GIGYF1, NINJ1,
SHARPIN, PRTN3, DOK3, RHOT2, LTF, ALG12, CLDN15, SCRIB, TRAPPC14, MROH6, SEMA5B, PRR14, RP1-85D24.3, EME2, ADCK5, IGHV3-72, SLC38A10, RHBDF2, IGHJ3P, PLEKHH3, CTSG, NCF1, WAS, REPIN1, TLE5,
DENND4B, ABHD17A, IGHA2, DCAF15, CH17-60O17.7, MTCYBP22, ZNF513, IGHV3-54, NTNG2, MAST3, DEFA3, OSM, CSF3R, PGLYRP1, YJU2B, RP11-229P13.27, GSDMD, PTPN23, OGFR, FUT7, C5AR1, GPR84, MGRN1, DEFA1, SBNO2,
RP11-1166P10.8, NCF1B, SPATC1, GPR132, WDR13, RP11-958N24.1, PACS2, RETN, EGR4, CA1, PPIL2, CASKIN2, TLNRD1, SLC11A1, OR2B11, PCNX3, MAMLD1, RIN3, SOX18, DOT1L, COL18A1, HSF1, PNPLA2, PRODH, TAFAZZIN,
FAM222A, MAN2C1, GPAA1, CDC42EP1, MPO, IGHV3-7, PLA2G6, SLC26A11, ATG2A, ENGASE, GTPBP6, TAF1C, WIZ, INTS1, RTN4R, FBXW5, LEMD2, DGKZ, TSNARE1, LMNTD2, TNRC18, CYBC1, IL1R2, MZF1, ADORA2A,
RABEP2, REXO1, MAP2K7, EXD3, CAPN10, SLC15A3, METRN, HK3, DEFA4, FLYWCH1, TNFAIP2, TPCN1, TMEM161A, TYMP, OTUD1, VPS28, ZC3H3, STX10, OSCAR, SIX5, OLFML2B, SH2B2, IGHA1, LMF1, PCED1A,
MIB2, NLRP3, PGBD5, PHRF1, F8A2, FBXL8, NLRX1, MAPK8IP3, RP11-492C2.1, RTEL1-TNFRSF6B, FBXW4, CHST13, ZYX, FAM89B, PARP10, PER1, MMP8, TRAPPC12, INO80B, PGGHG, TAMALIN, TRPM2, TJAP1, ALS2CL, CIMAP1B

Transcription factor: ZNF467 (zinc finger protein 467)
